Organism: Macaca mulatta
Source: Gene Ontology annotations
Aspect: biological process
Evidence codes: IEA electronic annotation

Genes annotated directly (3):
- SLC27A1 (solute carrier family 27 member 1): involved in, IEA
- SLC27A4 (solute carrier family 27 member 4): involved in, IEA
- ZDHHC7 (zinc finger DHHC-type palmitoyltransferase 7): involved in, IEA

GO term: glucose import in response to insulin stimulus
The directed movement of the hexose monosaccharide glucose into a cell as a result of an insulin stimulus.
Identifier: GO:0044381
Synonyms: cellular glucose import in response to insulin stimulus
Parent terms: is a D-glucose import across plasma membrane; part of cellular response to insulin stimulus
